GO term: MHC class II protein complex binding
Species: Bos taurus
Database: Gene Ontology annotations
Description: Binding to a class II major histocompatibility complex.
Identifier: GO:0023026
Parent terms: is a MHC protein complex binding
Child terms with annotated genes: MHC class II protein binding, via antigen binding groove (1)
Aspect: molecular function
Evidence codes: IBA biological aspect of ancestor; IEA electronic annotation

Genes annotated directly (4):
- BOLA-DMB (major histocompatibility complex, class II, DM beta): enables, IEA
- CD74 (CD74 molecule): enables, IEA
- BOLA-DOA (major histocompatibility complex, class II, DO alpha): enables, IBA; IEA
- CD4 (CD4 molecule): enables, IEA

Genes annotated directly: enables, IBA (8):
- A0A3Q1LT19
- B2M (beta-2-microglobulin)
- BOLA-DQA2 (major histocompatibility complex, class II, DQ alpha 2)
- BOLA-DQB1 (MHC class II antigen)
- BOLA-DRB2 (histocompatibility complex, class II, DR beta 2)
- BOLA-DRB3 (major histocompatibility complex, class II, DRB3)
- F1MUR8
- G5E5T5
